Organism: Homo sapiens
Source: MSigDB 2026.2.Hs, Human Phenotype Ontology

Members (7):
- MMP21 (matrix metallopeptidase 21)
- KDM3B (lysine demethylase 3B)
- CIROZ (ciliated left-right organizer protein containing ZP-N domains)
- DNAH9 (dynein axonemal heavy chain 9)
- SMOC1 (SPARC related modular calcium binding 1)
- ACVR2B (activin A receptor type 2B)
- SOX17 (SRY-box transcription factor 17)

Set: HP_INTERRUPTED_INFERIOR_VENA_CAVA_WITH_AZYGOUS_CONTINUATION
Interrupted inferior vena cava with azygous continuation. Interrupted inferior vena cava with azygous continuation is the result of connection failure between the right subcardinal vein and the right vitelline vein. Consequently, venous blood from the caudal part of the body reaches the heart via the azygous vein and superior vena cava. [HPO_CONTRIBUTOR:DDD_dbrown, PMID:10550884]
Exact source: HP:0011671
